# apc

Organism: Homo sapiens
Source: Harmonizome dataset GeneRIF Biological Term Annotations
Set type: biological term
Association: gene-biological term associations from literature-supported statements describing functions of genes
Measurement: association by literature curation

A ubiquitin ligase complex that degrades mitotic cyclins and anaphase inhibitory protein, thereby triggering sister chromatid separation and exit from mitosis. Substrate recognition by APC occurs through degradation signals, the most common of which is termed the Dbox degradation motif, originally discovered in cyclin B. (Gene Ontology, GO_0005680)

Genes (168):
ACVR1, AKT1, AMER1, ANAPC7, APC, APC2, APOH, ARHGEF4, ATF1, AURKB, AXIN1, AXIN2, BCL2, BIRC5, BRAF, BTRC, CASR, CAV1, CCNA2, CCND1, CD274, CD37, CDC27, CDC42, CDH1,
CDH2, CDK2, CDKN1A, CDKN1B, CDKN2A, CDKN2B, CDX2, CLEC7A, CLU, CPB2, CTBP1, CTBP2, CTLA4, CTNNA1, CTNNB1, CTNNBIP1, CTSA, CYP3A4, DAB1, DCC, DCLRE1A, DCTN1, DHRS9, DLG1, DNAJA3,
DNMT1, EGFR, ERBB3, ERBIN, ESR1, F10, F2, F2R, F5, F8, FASLG, FBXO5, FEN1, FHIT, FOXP3, FZR1, GP1BA, GPNMB, GSK3B, GSTP1, HGF, HIF1A, HRAS, ICOS, IDO1,
IKBKB, IL27, IL6, IQGAP1, IST1, JAK2, KHDRBS1, KLF4, KRAS, KRT14, KRT8, LILRB2, LRP8, MAD2L1, MAPK1, MAPK3, MAPRE1, MAPRE2, MAPRE3, MARK2, MCC, MGMT, MIR135A1, MIR142, MIR143,
MIR155, MIR205, MIR21, MLH1, MLH3, MMP2, MSH2, MSI1, MUC2, MUC5AC, MUTYH, MYC, NAV2, NFKB1, NIN, NRIP1, OSM, OSMR, PIK3CG, PIN1, PLA2G2A, POLB, PPP1R9B, PRKCD, PRKCQ,
PRKN, PROC, PROCR, PROS1, PTEN, PTGER1, PTGES, PTGS2, RANBP2, RARB, RASSF1, RASSF2, RB1CC1, SCIMP, SCRIB, SERPINE1, SFRP2, SFRP4, SFRP5, SMS, SPATA13, SRSF1, STAT3, STIM1, STIP1,
TCF7L2, TEK, TFAP2A, TFF1, TFF3, TFPI, TGFB1, THBD, TNF, TNFRSF11A, TNFRSF9, TOP2A, TP53, TP53BP1, USP44, WIF1, WNT1, WNT5A
